GO term: DNA topoisomerase type I (single strand cut, ATP-independent) activity
Species: Saccharomyces cerevisiae S288C
Database: Gene Ontology annotations
Description: Catalysis of a DNA topological transformation by transiently cleaving one DNA strand at a time to allow passage of another strand; changes the linking number by +1 per catalytic cycle.
Identifier: GO:0003917
Synonyms: type I DNA topoisomerase activity; type I topoisomerase activity
Parent terms: is a DNA topoisomerase activity
Aspect: molecular function
Evidence codes: IBA biological aspect of ancestor; IDA direct assay; IEA electronic annotation; IMP mutant phenotype

Genes annotated directly (3):
- FLP1: enables, IDA PMID:9660956
- TOP1 (DNA topoisomerase 1): enables, IMP PMID:2989818; IDA PMID:6088500; IDA PMID:6319395; IMP PMID:6319395; 2 more
- TOP3 (DNA topoisomerase 3): enables, IDA PMID:1324925; IEA; IBA

Complexes and other annotated entities (1):
- RecQ helicase-Topo III complex: enables, IDA PMID:22885009
